Set: chr6 mcf hap5
Species: Homo sapiens
Database: Enrichr library Chromosome Location hg19
Set type: genes lying in a chromosome band
Resource: http://hgdownload.cse.ucsc.edu/downloads.html

Genes (207):
OR2B3, TRIM31, MIR6834, DHX16, OR2H2, C6orf47, MIR4646, HLA-DOA, TNXA, POLR1HASP, ATP6V1G2-DDX39B, HLA-DRA, RNF5, HLA-DRB4, MDC1, MIR219A1, MOG, HCG27, MIR6891, LOC101929163, DAXX, PBX2, HLA-DQA2, DDAH2, TUBB,
TCF19, HLA-A, LSM2, TAP1, CSNK2B, LINC01556, NFKBIL1, OR2H1, OR2J3, NCR3, SFTA2, PRR3, AIF1, RGL2, MIR6833, PPT2, CFB, HSD17B8, HLA-C, OR2J2, PRRT1, DXO, MIR6832, RNF39, CYP21A1P,
SLC44A4, VWA7, LOC554223, TRIM27, RPS18, HCG9, NOTCH4, HCP5B, GNL1, FLOT1, HLA-DPB2, EHMT2, MIR877, AGER, TRIM10, LY6G6E, EGFL8, LOC100129636, LY6G5C, MUCL3, VARS2, C2, LY6G6F, LOC100294145, ATP6V1G2,
LY6G5B, HCG23, BRD2, CCHCR1, PPP1R10, POLR1H, HLA-DPA1, NEU1, VARS1, PPP1R11, HLA-DPB1, TRIM26, PSMB8, LINC01623, DDX39B-AS1, HLA-H, PSMB8-AS1, HLA-B, LOC105375014, GPANK1, C4A, WDR46, LY6G6C, GABBR1, HCG26,
SNORA38, SKIC2, HLA-DQB2, C6orf136, RNF5P1, LOC100507547, MIR6873, LTA, CDSN, HCG21, TNF, MIR6721, TNXB, MUC22, HCG22, CYP21A2, MIR1234, GTF2H4, SNORD84, WHR1, TSBP1, DDX39B, RING1, HLA-DQB1-AS1, HLA-DMA,
LY6G6D, ZFP57, OR5V1, HLA-J, PPT2-EGFL8, BTNL2, OR12D1, MSH5, HLA-DOB, ZBTB12, MRPS18B, AGPAT1, B3GALT4, OR14J1, SAPCD1, VPS52, OR2W1, MCCD1, C2-AS1, PSORS1C1, C4B_2, CLIC1, OR12D3, ZBTB22, POU5F1,
PPP1R18, PRRC2A, HCG4, OR12D2, SAPCD1-AS1, ATF6B, TAP2, TAPBP, MICB, MAS1L, ABCF1, GPSM3, HLA-E, HLA-G, MUC21, ATAT1, MPIG6B, OR11A1, SNORD117, LTB, TRIM40, PSORS1C2, APOM, DDR1, MIR4640,
PSORS1C3, TRIM15, MIR3135B, LINC01015, TRIM31-AS1, HLA-F, C4B, HCG14, OR2J1, BAG6, SNORD32B, HCG25, MIR1236, SLC39A7, RXRB, NELFE, PFDN6, ABHD16A, LST1, LOC101929006, MDC1-AS1, MSH5-SAPCD1, HCP5, OR10C1, UBD,
NRM, FKBPL, COL11A2, PSMB9, C6orf15, HLA-DMB, IFITM4P
